epigenetic regulation of gene expression
Candida parapsilosis CDC317, Gene Ontology annotations

A process that modulates the frequency, rate or extent of gene expression through chromatin remodeling either by modifying higher order chromatin fiber structure, nucleosomal histones, or cytosine methylation of DNA. Once established, this regulation may be maintained over many cell divisions. It can also be heritable in the absence of the instigating signal.

Identifier: GO:0040029
Synonyms: regulation of gene expression, epigenetic
Parent terms: is a chromatin remodeling; is a regulation of gene expression
Child terms with annotated genes: negative regulation of gene expression, epigenetic (21); positive regulation of gene expression, epigenetic (2)
Aspect: biological process
Evidence codes: IEA electronic annotation

Genes annotated directly: acts upstream of or within, IEA (5):
CPAR2_803900 HDA1 HOS2 RAD6 RPD31

Further genes annotated to more specific terms (20):
- CPAR2_601400 (deubiquitination module subunit)
- SIN3 (transcriptional regulator)
- GCN5 (histone acetyltransferase)
- SNF2 (SWI/SNF catalytic subunit)
- HHT2 (histone)
- CPAR2_109360 (DNA-directed RNA polymerase II subunit RPB2)
- CDC68 (chromatin-remodeling protein)
- YDJ1 (type I HSP40 co-chaperone)
- HST2 (histone deacetylase)
- HST3 (NAD-dependent histone deacetylase)
- CPAR2_102190 (uncharacterized protein)
- CPAR2_406860 (uncharacterized protein)
- POL2 (DNA polymerase epsilon catalytic subunit)
- POB3 (FACT complex subunit)
- HSP90 (Hsp90 family chaperone)
- CPAR2_207660 (uncharacterized protein)
- CPAR2_108750 (chromatin-remodeling ATPase)
- RRP6 (exosome nuclease subunit)
- ASH2 (Ash2p)
- HHT21 (Hht21p)
